Organism: Homo sapiens
Source: Harmonizome dataset GeneRIF Biological Term Annotations
Set type: biological term
Association: gene-biological term associations from literature-supported statements describing functions of genes
Measurement: association by literature curation

Genes (21):
PTEN, PROM1, EPCAM, HNF4A, CTTN, CCND1, CD44, MUC5AC, ERBB2, KRT7, PTGS2, S100A4, ALCAM, FSCN1, SLC2A1, SOX2, EGFR, BAX, BRCA2, CDH3, CD24

Gene set: vater
